Relations of Homo sapiens ZNF160 in curated interaction databases, through Pathway Commons

ZNF160 interacts with E2F1 (BIND) [PMID 11799066]; E2F4 (BIND) [PMID 11799066]; LAMC3 (IntAct/BioGRID) [PMID 21988832]; LIMS1 (IntAct/BioGRID) [PMID 23414517]; NBR1 (BioGRID) [PMID 33226137]; PRKN (BioGRID) [PMID 35256949]; RCHY1 (BioGRID) [PMID 21988832]; RNF4 (BioGRID) [PMID 29180619]; TULP3 (IntAct/BioGRID) [PMID 23414517].